# GW684374X

Organism: Homo sapiens
Source: Probes & Drugs

Targets (7):
- CSNK1D (casein kinase 1 delta): inhibitor; biochemical pActivity 6.15
- CSNK1E (casein kinase 1 epsilon): inhibitor; biochemical pActivity 5.8
- KDR (kinase insert domain receptor): biochemical pActivity 5.6
- MAPK10 (mitogen-activated protein kinase 10): inhibitor; biochemical pActivity 5.86
- MAPK9 (mitogen-activated protein kinase 9): inhibitor; biochemical pActivity 5.71
- NQO2 (N-ribosyldihydronicotinamide:quinone dehydrogenase 2): inhibitor; biochemical pActivity 6.18
- PIK3CD (phosphatidylinositol-4,5-bisphosphate 3-kinase catalytic subunit delta): inhibitor; biochemical pActivity 6.75
